# K63-linked deubiquitinase activity

Organism: Danio rerio
Source: Gene Ontology annotations
Aspect: molecular function
Evidence codes: IBA biological aspect of ancestor; IDA direct assay; IEA electronic annotation; ISS sequence or structural similarity

Hydrolysis of a ubiquitin unit from a ubiquitinated protein linked via the Lys63 residue of ubiquitin.

Genes annotated directly (5):
- cyld (CYLD lysine 63 deubiquitinase): enables, IDA PMID:25686088
- otud4 (OTU deubiquitinase 4): enables, IBA; IEA
- stambpa (STAM binding protein a): enables, IEA; ISS; IBA
- stambpb (STAM binding protein b): enables, IEA
- stambpl1 (STAM binding protein-like 1): enables, IEA; IBA

Genes annotated directly: enables, IBA (4):
cyld2, cyldl, otud5a, otud5b

Identifier: GO:0061578
Synonyms: K63-specific deubiquitinase activity; Lys63-specific deubiquitinase activity
Parent terms: is a deubiquitinase activity
